Organism: Homo sapiens
Source: Enrichr library GeDiPNet 2023
Set type: genes associated with a disease
Resource: http://gedipnet.bicnirrh.res.in/

Genes (86):
AGPAT2, ALMS1, APC2, ARX, BAZ1B, BSCL2, CASK, CAV1, CAVIN1, CDKL5, CLIP2, CNTNAP2, CPLX1, CTBP1, DDX3X, DEAF1, DHCR7, ELN, FGFRL1, FLI1, FLII, FOS, GLI3, GNAO1, GNAS,
GNRH1, GTF2I, GTF2IRD1, H6PD, HYMAI, IDH1, IDH2, IFNG, IGF1, INSR, IQSEC2, KCNA1, KDM6A, KISS1R, KMT2B, KMT2D, LETM1, LHB, LHCGR, LIMK1, LMNA, MAGEL2, MC2R, MKRN3, MRAP,
NEUROD2, NNT, NR0B1, NR3C1, NRXN1, NSD1, NSD2, PCNT, PIGP, PIGQ, PLAGL1, PNKP, PPARG, PTGS2, PTH1R, RAB23, RAI1, RAP1A, RAP1B, RFC2, SCN2A, SCN8A, SETD2, SIK1, SLC25A22,
SLC35A2, SMAD4, SMARCA2, STAR, STXBP1, TBL2, TRIM8, TSC1, TSC2, TXNRD2, WHCR

Gene list: Precocious Puberty
